# ZNF823 (zinc finger protein 823)

Organism: Homo sapiens
Source: ChEA3 tissue library, muscle
Content: genes co-expressed with the factor in samples of this tissue

Co-expressed genes (300):
ZNF143, PHOSPHO2, RP11-15K19.2, NHEJ1, ZHX1-C8orf76, CTNNAL1, BDP1P, AC073109.2, NT5C3AP1, RP3-369A17.6, RP11-497J7.2, ZFP91-CNTF, AC008074.1, AC068533.7, NAE1, CHURC1-FNTB, HLA-DOB, PRRG2, ELL3, GTF3C3, ARPC4-TTLL3, PMF1-BGLAP, COP1, HCST, SAAL1,
HROB, ANKRD27, YBX3, PRPF4, AC002985.3, HTATIP2, AURKC, PARN, GAL3ST1, ZNF622, NIF3L1, CCDC138, CNOT10, CAPN14, INTS9, MAK16, MRPS22, HERPUD2, CEP19, FCN3, CCDC47, ZFP2, ZNF18, DHX40, ETV7,
PMS2, ZNF852, RMC1, CCDC15, CEBPZ, RNF25, TRMT61B, NUP88, BRME1, ZNF343, CPAP, CYP2T1P, RP11-793H13.10, PAK1IP1, HSPA4, LENG1, TYW1B, TSLIG2, ELP3, ZNF34, VCP, MTMR14, ACTR5, PUS7, ZNF700,
SSRP1, UTP6, PIWIL4, FBXO8, INTS8, BIVM-ERCC5, RLIG1, THOC5, SRPK1, PEX11G, SLC25A32, CAST, PTPMT1, ZNF140, DDX23, ZNF443, LRRC23, SMARCA5, NRBP1, RIOK2, PLRG1, INTS4, PEX3, ZNF653, MSH3,
POLR1B, ODR4, MSANTD3-TMEFF1, FIP1L1, UTP15, CBFB, SHLD1, SUGT1P1, SLC6A13, ZFP37, PRMT1, GALK2, CLNS1A, HDAC8, PSME1, PSMD14, RP11-762I7.5, LAMTOR2, UPF2, NUP107, TAF1A, MTF2, RP11-468E2.4, RNF2, GPR34,
HTRA2, AATF, ZNF35, DTX2P1, TTC13, ORC3, PRELID3B, IPO11, BAG4, C3orf38, SMS, RRP36, RNF20, TRIT1, RNGTT, AL022067.1, CCT2, DDX47, TYROBP, ACP5, ULK4, COPS2, KHK, ZNF227, ZNF45,
TTLL1, TTC5, STK32C, MED23, WDR75, ZNF561, POP1, SLC25A24, SUPT3H, KIF17, PRIMPOL, PUM3, VRK2, ZUP1, PPAT, TGS1, POLR1C, C5orf34, DPM1, IPMK, CSNK1G3, RAB2A, HSPA14, PES1, TOE1,
CDC42, KBTBD8, MIER3, R3HCC1L, PSMC3IP, NUDCD1, BAZ1A, ZFP1, MYO3A, SPDL1, UBA6, ZNF277, METAP2, DNAAF11, NFKBIE, FAM114A2, IFT74, APTX, SLC30A9, CAMLG, LIX1L, MACO1, CRYZ, FUBP1, PMS1,
C2orf42, TMF1, TAF5, ZNF184, RAN, TMEM53, VPS33A, STX18, ZNF322P1, SUV39H2, RPA3, PSMD6, ZFAND1, TFB2M, IFT57, LTA4H, ERGIC2, TTC12, TMCO6, HYAL3, WDR36, EBNA1BP2, RSL1D1, TXNRD3, ZNF607,
MBD4, SPCS3, EIF2A, NPM1, RACK1, MYNN, NOS2, TYW2, RP11-474G23.1, RBM34, ALG10, RP11-154D9.1, ATG5, TMEM87A, GART, PGBD1, HSBP1, GLMN, PSMB7, BBS9, DPH5, USP16, PLOD2, AC005176.1, ZC3H15,
INTS14, RP11-110F24.1, IGKV1OR2-11, IGKV1OR2-9, RASAL3, STOML2, RIOX2, KRTAP19-11P, RAB8A, FPGT, TRAPPC2P4, RP11-463M14.1, RARS1, NAA15, IMP4, WDR25, PPAN, HNRNPLL, AC005176.3, PALB2, CTD-3073N11.5, DALRD3, MIER1, RPL18AP17, AC008746.9,
RP3-380C13.2, TEX264, RP11-51L5.5, AIRIM, ABI1, EXOSC3, RP11-167P23.4, RP11-129I12.3, MASTL, KRTAP13-6P, ALX1, TNPO1, VN1R88P, RP3-433G13.1, ALKBH2, DCP1B, CTNNBL1, NSUN3, DPY19L1P2, RP11-586K12.7, DDX20, RP11-1292F20.1, MTND4LP20, AC083939.1, LA16C-60G3.5
